Compound: αβ-MEATP
Species: Homo sapiens
Database: DGIdb

Targets (4):
- P2RX3 (purinergic receptor P2X 3): agonist; GuideToPharmacology
- P2RX4 (purinergic receptor P2X 4): agonist; GuideToPharmacology
- P2RX1 (purinergic receptor P2X 1): agonist; GuideToPharmacology
- EHMT2 (euchromatic histone lysine methyltransferase 2): DTC
